Organism: Homo sapiens
Source: Enrichr library Rare Diseases AutoRIF Gene Lists
Set type: genes associated with a disease
Resource: https://amp.pharm.mssm.edu/geneshot/

Genes (21):
C6 SOS2 FAS CD38 ECHS1 SHOC2 GORAB C5 COG7 RIN2 HRAS KRAS PTPN11 HPX G6PD BRAF RAF1 ATP7A NRAS RHO TALDO1

Gene list: Transaldolase deficiency
